# Spontaneous hemolytic crises

Organism: Homo sapiens
Source: Human Phenotype Ontology gene annotations

Genes with this phenotype in their diseases (7):
- ANK1 (ankyrin 1): Hereditary spherocytosis (ORPHA:822, frequent)
- EPB42 (erythrocyte membrane protein band 4.2): Hereditary spherocytosis (ORPHA:822, frequent)
- GPI (glucose-6-phosphate isomerase): hemolytic anemia due to glucophosphate isomerase deficiency (OMIM:613470)
- SLC2A1 (solute carrier family 2 member 1): Hereditary cryohydrocytosis with reduced stomatin (ORPHA:168577, frequent)
- SLC4A1 (solute carrier family 4 member 1 (Diego blood group)): Hereditary spherocytosis (ORPHA:822, frequent)
- SPTA1 (spectrin alpha, erythrocytic 1): Hereditary spherocytosis (ORPHA:822, frequent)
- SPTB (spectrin beta, erythrocytic): Hereditary spherocytosis (ORPHA:822, frequent)

Identifier: HP:0005525
Parent terms: is a Hemolytic anemia
